decreased DNA resection during replication fork processing
Schizosaccharomyces pombe, PomBase single-locus phenotype annotations

A cell phenotype observed in the vegetative growth phase of the life cycle in which the extent of DNA resection upstream of a stalled replication fork is lower than normal. DNA resection is the 5'-to-3' degradation of one strand of DNA, leaving a stretch of single-stranded DNA.

Identifier: FYPO:0006318
Synonyms: decreased DNA resection during replication fork processing during vegetative growth; decreased DNA resectioning during replication fork processing; decreased extent of DNA resection during replication fork processing; decreased extent of exonucleolytic DNA cleavage during replication fork processing; reduced DNA resection during replication fork processing
Parent terms: is a abnormal replication fork processing

Genes whose perturbation gives this phenotype (2):
- exo1 (exonuclease I Exo1): exo1delta (deletion, microscopy) PMID:29697047; exo1delta (deletion, quantitative PCR) PMID:29215009
- fft3 (protein Fft3): fft3-K418R (amino_acid_mutation, Not assayed or wild type, gel electrophoresis) PMID:31575705; fft3delta (deletion, gel electrophoresis) PMID:31575705
